Gene list: PSG9
Species: Homo sapiens
Database: Enrichr library BioPlex 2017
Set type: proteins that physically interact with the named protein or belong to its complex
Resource: http://bioplex.hms.harvard.edu/

Genes (12):
- APOL2 (apolipoprotein L2)
- ATP6V1E1 (ATPase H+ transporting V1 subunit E1)
- CCDC85C (coiled-coil domain containing 85C)
- CELSR3 (cadherin EGF LAG seven-pass G-type receptor 3)
- COLGALT2 (collagen beta(1-O)galactosyltransferase 2)
- PSG1 (pregnancy specific beta-1-glycoprotein 1)
- PSG3 (pregnancy specific beta-1-glycoprotein 3)
- SECISBP2L (SECIS binding protein 2 like)
- SHCBP1 (SHC binding and spindle associated 1)
- SMAD9 (SMAD family member 9)
- ZBTB44 (zinc finger and BTB domain containing 44)
- ZMYM1 (zinc finger MYM-type containing 1)
